Disease: macrocephaly-autism syndrome
Species: Danio rerio
Database: Alliance of Genome Resources disease annotations
Description: A syndrome characterized by macrocephaly, facial phenotypes including square outline with frontal bossing, 'dished-out' midface, biparietal narrowing, and long philtrum, developmental delay and autism that has material basis in heterozygous mutation in the PTEN gene on chromosome 10q23.
Identifier: DOID:0060867
Synonyms: autism spectrum disorder (ASD) with macrocephaly; autism spectrum disorder and macrocephaly; macrocephaly-intellectual disability-autism syndrome
Parent terms: is a autosomal dominant disease; is a autistic disorder; is a syndrome; is a Facies; is a Macrocephaly
Evidence codes: IEA electronic annotation

Associated genes (2):
- ptena (phosphatase and tensin homolog A): implicated via orthology, IEA based on PTEN (Hsa); IEA based on PTEN (Hsa), Pten (Mmu)
- ptenb (phosphatase and tensin homolog B): implicated via orthology, IEA based on PTEN (Hsa), Pten (Mmu); IEA based on PTEN (Hsa)
